Organism: Mus musculus
Source: miEAA, GO Annotations indirect mature

microRNAs (1):
- mmu-miR-133b-3p

microRNA set: negative regulation of gliogenesis (GO:0014014)
